# signaling receptor binding

Organism: Dictyostelium discoideum
Source: Gene Ontology annotations
Aspect: molecular function
Evidence codes: IDA direct assay

Binding to one or more specific sites on a receptor molecule, a macromolecule that undergoes combination with a hormone, neurotransmitter, drug or intracellular messenger to initiate a change in cell function.

Genes annotated directly (1):
- aprA (PhoPQ-activated pathogenicity-related protein): enables, IDA PMID:19187549

Further genes annotated to more specific terms (9):
- DDB_G0273643 (hypothetical protein)
- DDB_G0273381 (hypothetical protein)
- gpaB (G-protein subunit alpha 2)
- DDB_G0267910 (hypothetical protein)
- DDB_G0285271 (hypothetical protein)
- DDB_G0267914 (hypothetical protein)
- grlD (G-protein-coupled receptor family 3 protein 4)
- DDB_G0285297 (hypothetical protein)
- DDB_G0282977 (hypothetical protein)

Identifier: GO:0005102
Parent terms: is a protein binding
Child terms with annotated genes: G protein-coupled receptor binding (2); cytokine receptor binding (2); neurexin family protein binding (1); lipoprotein particle receptor binding (4)
